Organism: Homo sapiens
Source: Probes & Drugs

Targets (12):
- CA1 (carbonic anhydrase 1): biochemical pActivity 6.08
- CA12 (carbonic anhydrase 12): biochemical pActivity 8.52
- CA14 (carbonic anhydrase 14): biochemical pActivity 7.62
- CA15: biochemical pActivity 7.21
- CA2 (carbonic anhydrase 2): biochemical pActivity 8.52
- CA4 (carbonic anhydrase 4): biochemical pActivity 7.34
- CA5A (carbonic anhydrase 5A): biochemical pActivity 7.3
- CA5B (carbonic anhydrase 5B): biochemical pActivity 7.52
- CA6 (carbonic anhydrase 6): biochemical pActivity 9.05
- CA7 (carbonic anhydrase 7): biochemical pActivity 8.55
- CA9 (carbonic anhydrase 9): biochemical pActivity 7.43
- MTCA1: biochemical pActivity 6.08

Compound: brinzolamide
